Set: cadmium resistant WBPhenotype:0001654
Species: Caenorhabditis elegans
Database: WormEnrichr library Phenotypes WormBase 2018
Set type: genes associated with a phenotype

Genes (9):
- age-1 (Phosphatidylinositol 3-kinase age-1)
- cdf-1 (Cation diffusion facilitator family protein 1;Zinc transporter 1)
- daf-12 (Nuclear hormone receptor HR3;Nuclear hormone receptor family member daf-12)
- daf-2 (Insulin-like receptor subunit beta;Protein kinase domain-containing protein;receptor protein-tyrosine kinase)
- daf-7 (Dauer larva development regulatory growth factor daf-7)
- hcf-1 (Host cell factor homolog hcf-1)
- kgb-1 (GLH-binding kinase 1)
- natc-1 (Protein MAK10 homolog)
- vhp-1 (Tyrosine-protein phosphatase vhp-1;protein-tyrosine-phosphatase)
